# (RS)-PPCC

Organism: Homo sapiens
Source: Probes & Drugs

Targets (12):
- ADRA1B (adrenoceptor alpha 1B): biochemical pActivity 6.22
- DRD3 (dopamine receptor D3): biochemical pActivity 5.31
- HTR2A (5-hydroxytryptamine receptor 2A): biochemical pActivity 5.5
- ADRA2B (adrenoceptor alpha 2B): biochemical pActivity 5.03
- DRD2 (dopamine receptor D2): biochemical pActivity 5.89
- ADRA1A (adrenoceptor alpha 1A): biochemical pActivity 6.22
- SIGMAR1 (sigma receptor chaperone 1): agonist; biochemical pActivity 8.8
- ADRA2C (adrenoceptor alpha 2C): biochemical pActivity 5.03
- HTR2C (5-hydroxytryptamine receptor 2C): biochemical pActivity 5.36
- ADRA2A (adrenoceptor alpha 2A): biochemical pActivity 5.03
- HRH1 (histamine receptor H1): biochemical pActivity 5.85
- ADRA1D (adrenoceptor alpha 1D): biochemical pActivity 6.22
